Gene list: PMC2946283-1471-213X-10-98-S3.XLSX-Table S8 DOWN In iPS Vs ES-Unnamed 2
Species: Homo sapiens
Database: Enrichr library Rummagene signatures
Study: PMC2946283
Set type: gene sets mined from supplementary tables of open-access papers
Resource: https://rummagene.com/

Labelled down (76):
- WDR41 (WD repeat domain 41)
- SLC16A2 (solute carrier family 16 member 2)
- CCDC169-SOHLH2 (CCDC169-SOHLH2 readthrough)
- ALPP (alkaline phosphatase, placental)
- LDOC1 (LDOC1 regulator of NFKB signaling)
- OTX2 (orthodenticle homeobox 2)
- PIR (pirin)
- RANBP2 (RAN binding protein 2)
- ZDHHC9 (zDHHC palmitoyltransferase 9)
- CEACAM6 (CEA cell adhesion molecule 6)
- PSG3 (pregnancy specific beta-1-glycoprotein 3)
- BST2 (bone marrow stromal cell antigen 2)
- ZNF561 (zinc finger protein 561)
- RPS4X (ribosomal protein S4 X-linked)
- CEACAM5 (CEA cell adhesion molecule 5)
- NFU1 (NFU1 iron-sulfur cluster scaffold)
- NLGN4Y (neuroligin 4 Y-linked)
- SOHLH2 (spermatogenesis and oogenesis specific basic helix-loop-helix 2)
- CPNE8 (copine 8)
- HPRT1 (hypoxanthine phosphoribosyltransferase 1)
- NPTX2 (neuronal pentraxin 2)
- CEACAM4 (CEA cell adhesion molecule 4)
- FGF13 (fibroblast growth factor 13)
- PCK2 (phosphoenolpyruvate carboxykinase 2, mitochondrial)
- STC2 (stanniocalcin 2)
- AIFM1 (apoptosis inducing factor mitochondria associated 1)
- TSEN15 (tRNA splicing endonuclease subunit 15)
- FHL1 (four and a half LIM domains 1)
- PLS3 (plastin 3)
- PSG6 (pregnancy specific beta-1-glycoprotein 6)
- USP9X (ubiquitin specific peptidase 9 X-linked)
- USP36 (ubiquitin specific peptidase 36)
- ZNF280C (zinc finger protein 280C)
- IRX2 (iroquois homeobox 2)
- OLIG2 (oligodendrocyte transcription factor 2)
- ATP11C (ATPase phospholipid transporting 11C (ATP11C blood group))
- CYP26A1 (cytochrome P450 family 26 subfamily A member 1)
- HS6ST2 (heparan sulfate 6-O-sulfotransferase 2)
- CASK (calcium/calmodulin dependent serine protein kinase)
- LITAF (lipopolysaccharide induced TNF factor)
- HNRNPL (heterogeneous nuclear ribonucleoprotein L)
- GOLIM4 (golgi integral membrane protein 4)
- CEACAM7 (CEA cell adhesion molecule 7)
- ACSL4 (acyl-CoA synthetase long chain family member 4)
- TSC22D3 (TSC22 domain family member 3)
- ASS1 (argininosuccinate synthase 1)
- ZFP42 (ZFP42 zinc finger protein)
- ZNF266 (zinc finger protein 266)
- CD99L2 (CD99 molecule like 2)
- SPIN4 (spindlin family member 4)
- MID1IP1 (MID1 interacting protein 1)
- CEACAM3 (CEA cell adhesion molecule 3)
- GARIN1B (golgi associated RAB2 interactor 1B)
- ALPG (alkaline phosphatase, germ cell)
- NLGN4X (neuroligin 4 X-linked)
- OCIAD2 (OCIA domain containing 2)
- GPC4 (glypican 4)
- PSG7 (pregnancy specific beta-1-glycoprotein 7)
- VAV3 (vav guanine nucleotide exchange factor 3)
- ALPI (alkaline phosphatase, intestinal)
- RPRM (reprimo, TP53 dependent G2 arrest mediator homolog)
- CRYZ (crystallin zeta)
- BDNF (brain derived neurotrophic factor)
- PSG1 (pregnancy specific beta-1-glycoprotein 1)
- PRDX4 (peroxiredoxin 4)
- ALX1 (ALX homeobox 1)
- PRODH (proline dehydrogenase 1)
- TMEM132D (transmembrane protein 132D)
- PSG8 (pregnancy specific beta-1-glycoprotein 8)
- WNK3 (WNK lysine deficient protein kinase 3)
- ZNF562 (zinc finger protein 562)
- PSG9 (pregnancy specific beta-1-glycoprotein 9)
- PSG4 (pregnancy specific beta-1-glycoprotein 4)
- CEACAM1 (CEA cell adhesion molecule 1)
- PJA1 (praja ring finger ubiquitin ligase 1)
- SLITRK4 (SLIT and NTRK like family member 4)
